Spinocerebellar Ataxia Type 6 (disorder)
Homo sapiens, DisGeNET, curated associations

UMLS: C0752124
Class: Disease or Syndrome

Associated genes (34):
- CACNA1A (calcium voltage-gated channel subunit alpha1 A): score 1.00; CTD, GENOMICS_ENGLAND, UNIPROT; 12 papers
- ATXN2 (ataxin 2): score 0.33; CTD; 2 papers
- ATXN1 (ataxin 1): score 0.32; CTD; 4 papers
- PPP2R2B (protein phosphatase 2 regulatory subunit Bbeta): score 0.31; CTD; 1 papers
- ATXN7 (ataxin 7): score 0.31; CTD; 1 papers
- FOXC1 (forkhead box C1): score 0.30; CTD; 1 papers
- GFI1 (growth factor independent 1 transcriptional repressor): score 0.30; CTD; 1 papers
- GRID2 (glutamate ionotropic receptor delta type subunit 2): score 0.30; CTD; 0 papers
- GRM1 (glutamate metabotropic receptor 1): score 0.30; CTD; 0 papers
- MME (membrane metalloendopeptidase): score 0.30; CTD; 0 papers
- PRKCG (protein kinase C gamma): score 0.30; CTD; 1 papers
- SPTBN2 (spectrin beta, non-erythrocytic 2): score 0.30; CTD; 0 papers
- TRPC3 (transient receptor potential cation channel subfamily C member 3): score 0.30; CTD; 0 papers
- CACNA1G (calcium voltage-gated channel subunit alpha1 G): score 0.30; CTD; 0 papers
- RUBCN (rubicon autophagy regulator): score 0.30; CTD; 0 papers
- STUB1 (STIP1 homology and U-box containing protein 1): score 0.30; CTD; 0 papers
- NOP56 (NOP56 ribonucleoprotein): score 0.30; CTD; 0 papers
- AFG3L2 (AFG3 like matrix AAA peptidase subunit 2): score 0.30; CTD; 1 papers
- CIC (capicua transcriptional repressor): score 0.30; CTD; 1 papers
- TDP2 (tyrosyl-DNA phosphodiesterase 2): score 0.30; CTD; 0 papers
- WWOX (WW domain containing oxidoreductase): score 0.30; CTD; 0 papers
- ANO10 (anoctamin 10): score 0.30; CTD; 0 papers
- CWF19L1 (CWF19 like cell cycle control factor 1): score 0.30; CTD; 0 papers
- SNX14 (sorting nexin 14): score 0.30; CTD; 0 papers
- SCYL1 (SCY1 like pseudokinase 1): score 0.30; CTD; 0 papers
- ELOVL5 (ELOVL fatty acid elongase 5): score 0.30; CTD; 0 papers
- UBA5 (ubiquitin like modifier activating enzyme 5): score 0.30; CTD; 0 papers
- RBM17 (RNA binding motif protein 17): score 0.30; CTD; 1 papers
- TTBK2 (tau tubulin kinase 2): score 0.30; CTD; 1 papers
- VWA3B (von Willebrand factor A domain containing 3B): score 0.30; CTD; 0 papers
- SYT14 (synaptotagmin 14): score 0.30; CTD; 0 papers
- ATXN1L (ataxin 1 like): score 0.30; CTD; 1 papers
- TGM6 (transglutaminase 6): score 0.30; CTD; 0 papers
- CCDC88C (coiled-coil and HOOK domain protein 88C): score 0.30; CTD; 0 papers
